Organism: Homo sapiens
Source: Probes & Drugs

Targets (9):
- CYP2D6 (cytochrome P450 family 2 subfamily D member 6 (gene/pseudogene)): biochemical pActivity 4.7
- KCNQ1 (potassium voltage-gated channel subfamily Q member 1): inhibitor; biochemical pActivity 5.53; cellular pActivity 5.54
- CYP1A2 (cytochrome P450 family 1 subfamily A member 2): biochemical pActivity 5.21
- KCNE1 (potassium voltage-gated channel subfamily E regulatory subunit 1): cellular pActivity 5.09
- KCNQ4 (potassium voltage-gated channel subfamily Q member 4): inhibitor; biochemical pActivity 6.7; cellular pActivity 6.7
- CYP3A4 (cytochrome P450 family 3 subfamily A member 4): biochemical pActivity 5.41
- KCNQ3 (potassium voltage-gated channel subfamily Q member 3): cellular pActivity 6.92
- CYP2C9 (cytochrome P450 family 2 subfamily C member 9): biochemical pActivity 4.72
- KCNQ2 (potassium voltage-gated channel subfamily Q member 2): cellular pActivity 6.92

Compound: ML252
